palmitoyl hydrolase activity
Caenorhabditis elegans, Gene Ontology annotations

Catalysis of a hydrolase reaction that removes a palmitoyl moiety from some substrate.

Identifier: GO:0098599
Parent terms: is a hydrolase activity
Child terms with annotated genes: palmitoyl-(protein) hydrolase activity (8)
Aspect: molecular function
Evidence codes: IEA electronic annotation

Genes annotated directly (1):
- ppt-1 (Palmitoyl-protein thioesterase 1): enables, IEA

Further genes annotated to more specific terms (7):
- aho-3 (Alpha/beta hydrolase domain-containing protein aho-3)
- ath-1 (palmitoyl-protein hydrolase)
- C50B6.9 (Serine aminopeptidase S33 domain-containing protein)
- F01D5.7 (Serine aminopeptidase S33 domain-containing protein)
- F01D5.8 (Serine aminopeptidase S33 domain-containing protein)
- Y41E3.18 (Serine aminopeptidase S33 domain-containing protein)
- Y71G12A.4 (AB hydrolase-1 domain-containing protein)
